Organism: Nakaseomyces glabratus CBS 138
Source: Candida Genome Database phenotype annotations

Genes whose perturbation gives this phenotype (1):
- CYB2 (L-lactate dehydrogenase (cytochrome)): null, haploid, classical genetics PMID:21931845

Phenotype: utilization of carbon source: decreased (lactate)
Parent terms: is a utilization of carbon source: decreased
